# 16652140-Table2

Organism: Homo sapiens
Source: Harmonizome dataset GeneSigDB Published Gene Signatures
Set type: PubMedID
Association: gene-PubMedID associations by PubMedID of publication reporting gene signature
Measurement: association by data aggregation

Genes (43):
CEACAM6 MS4A3 CD34 IGFBP7 SLA TRGC2 NKG7 ATP2B4 BPI PTGER4 CST7 LAPTM5 NFE2 ICAM3 PRG2 RUNX1T1 RANBP2 PLAC8 DUSP6 RNASE2 C11orf21 SELPLG IFI16 MEF2C LYZ
ELK3 MYO1F NUCB2 ID1 CTSG SAMSN1 S100A8 CKB FNBP1 CAT BTG1 AZU1 PSTPIP1 RNASE3 RASGRP2 HSPA6 CXCR4 LST1

Study: PMID:16652140
Link: http://genesigdb.org/genesigdb/signaturedetail.jsp?signatureId=16652140-Table2
